Phf6 (PHD finger protein 6) (part 2 of 2)
Mus musculus, TFLink, small- and large-scale evidence

Targets, continued:
Zfc3h1 Psmb6 Slc7a10 Smad6 Ptk2b Pex7 Rcor1 Atg4c Trappc12 Dux Acsf3 Nnat Slc2a10 Gpx1 Nt5m Esco1 Brd9 Rmnd5a Gemin8 Mrps18c Tox2 Or52n4 Gmeb1 Fuz Chic1
Zfp26 Lrit1 Agap3 Erg Hmox1 Usp1 Cfap53 Nipal3 Lhfpl2 Ddx18 Peds1 Rgl2 Pdss2 Gjb2 Pfkp Egfl6 Oasl1 Smyd2 Gcc2 Epn2 Szt2 Ccdc169 Nifk Catspere2 Arpp19
Ppp1r12c Lrrc78 Catsperz Ect2l Filip1 Elp4 Nsun2 Cdc16 Cryge Spry4 Prkar1b Ebna1bp2 Slc25a20 Fdxacb1 Sdcbp Dsel Vps9d1 Fbp2 Frmd4a Cflar Lsm2 Rad9b Limd2 Tdg Slc23a2
Pip5kl1 Podxl2 Spart Zfp938 Rars1 Kcnj6 Pkn2 Nfkb1 Tmed7 9530068E07Rik Il20ra Gmcl1 Rai1 Myd88 Sp1 Dact1 Zfp729b Ccdc159 Zfp473 Hoxc8 Pik3r1 Scel Cisd2 Vps26b Kif11
Ntm Arhgef4 Aldh4a1 Pdzd11 Cd6 Vwf Stat3 Sox7 Gpr4 Cnp Akt1s1 Ehhadh Notum Irf3 Fbxo8 Dpysl5 Sdha Por AU040320 Nploc4 Tbpl1 Rad51c Slc7a3 Fastk Gng8
Frmd3 Gprin1 Pate1 Zfp575 Zdhhc4 Vasp Tbp Epc1 Ccdc40 Zhx1 Ankrd45 Nipsnap3a Fgf9 Washc1 Hmg20a Eapp Commd10 Elavl1 Tmem144 Scn3b Cldnd1 Swsap1 Cemip Fyttd1 Cimap2
Dnah10 Sympk Ifnar2 Cmpk1 Fmnl1 Hoxa3 Arhgef38 Ly6g6g Cachd1 Prss21 Erp44 Cttn Dock9 Ripk2 Exosc5 Mov10 Nhlrc3 C1qtnf2 Dlgap5 Cfap410 Gaa Zdhhc20 Dido1 Myh4 Mfap3
Slc43a1 Rgs10 Rpl21 Neurl4 Rnf39 Adamtsl5 Aco2 Itprip Add3 Skp1 Ppa1 Spink10 Ppp1r16b Krt81 Timm17b Ssc4d Dtx2 Pcyt2 Nup133 Immp2l Gcsam Glb1l2 Noto Rhebl1 Gprin3
Atp6v1g2 Ano2 Ptbp1 Utp18 Samd8 Stard8 Wnt5b Lmbrd2 Gm10663 Edem2 Eaf2 Ppp2r3d Arpp21 Stxbp5l Rpap1 Ganab Kif20b Mtif2 Zcchc12 Cdc20b Spg21 Tspan17 Jarid2 Kif2a Rbm10
Atosb Sec24a Map7d3 Trav3-1 Slc35e2 Polg2 Cds1 Bend7 Prn Cux1 Eya1 Tgtp2 Mea1 F5 Nub1 Cldn19 Snapin Elapor1 Ankrd55 Cacna1a Zyg11b Gpr61 Faap20 Purb Rps6
Klhdc1 Mfsd2a Nags Hfm1 Iqcg Taok3 Klk6 Slc25a12 Cfap20dc Tdrd7 Il12rb2 Slc31a1 Kbtbd6 Slc25a25 Msc Sclt1 Cib3 Tyw5 Chchd7 Smyd5 Gscdt Myadm Zfp335 Atg7 Myo15b
Krt9 Plekha6 Ppp1r2 Tpt1 Zyg11a Msmo1 Ift38 Ldah Ccdc127 Epb41l4b Scg5 Fbxl5 Terf2 Csnk2b Ubqln4 Tnfsf13 Ppard Brsk2 Piwil4 Ctsc 4933427D06Rik Ufl1 Nrros Rab8a Slc45a3
Ighg2c Hspa13 Gm10840 Rpl22l1 Psma8 Mapre3 Erap1 Ccdc167 Tollip B3galt6 Ppp3ca Map6 Ell Sfxn2 Helt Rapgef6 Krt20 Ankrd12 Ccdc42 Cep135 Epx Stt3a Sema5b Gm27029 Cenpe
Dgcr8 Aqp7 Trip12 Kcnip2 Smim8 Pura Mgst1 Det1 Clcn7 Myo18a Oser1 Sart3 Rnf20 Guca2b Zer1 Abcb1a Ddrgk1 Prtn3 Ubash3a Plekhm3 Syt8 Tep1 Rabggta Txndc11 Insl3
Yipf1 Zeb1 Spaca7b Dusp2 Slc67a2 Efhc2 Phf5a Cyp2c23 Zfp612 Pgpep1 Tex12 Krtcap3 Saxo2 Ndst3 Grin2b Tsc22d1 Ap4e1 Prrg1 Slc35h1 Ankrd42 Apol8 Apoo Zfp69 Phactr3 Tns1
Tmem178b Hnrnph1 Pon2 Pex11a Rufy1 Ccdc88b Sema6d Jazf1 Asphd1 Pla2g2a Ankrd40 Marchf10 Hspa12a Sgip1 Gcnt2 Mafk Cenpa Mtcl1 Rab5a Slc60a2c Cyp1a2 Ttpal Gstk1 Vps8 E030030I06Rik
Mmp15 Ccm2 Areg Suox P3h3 Fut1 Phkb Syngr4 Ccdc178 Pcnx2 Tmem167 Zrsr2 Magi2 Serpinb6d Arhgef16 Ctnnbl1 Hook1 Tbck Cfap184 Ppih Dhx40 Ccr6 Sparc Gpr101 Wsb2
Wwox Tbr1 Magt1 Ythdf2 2210016L21Rik Prok1 Il11ra1 Schip1 Ube2t Ildr2 Mdh1 Nip7 Nrap Taf7l Ly6g5c Abcd1 Ak4 Alad Amacr Angel2 Tnc Adap2 Pak1 Ttc23l 4930558K02Rik
Pmm1 Ubtd2 Kbtbd12 Btbd18 Rgs4 Egflam Hsh2d Synrg Abra Uap1 Scyl3 Slc30a1 Ndfip1 Mettl8 Hmg20b Zc3h14 Get4 Skic2 Axin1 Men1 Msantd3 Sv2a Lypd6 Igsf21 Gtf2h5
Cpeb2 Shisal2a Eif6 Marchf6 Ercc6l Nadk Phip Dis3l2 Entrep1 Mplkip Mov10l1 Tcaf2 Zfp865 Ppp1r21 Tnfsf13b Ext2 Adh5 Syt11 Zfp1008 Abcc6 Gm5447 Itpkc Ddc Tubb5 Lefty2
Lhx1 Ereg Atg9a Slc46a3 Rac2 Casp8ap2 Myo19 Snrpa Optn Med1 Tcam1 Tmeff1 Rad51ap1 Btbd10 Sumf2 Hapln2 Ankar Rnps1 Rpl23a Stx17 Rabep2 P4htm Prkcz Tmtc1 Ulk2
Atg10 Pitpnb Plekhb2 Ndufv3 Chl1 Naga Svop Zfp64 Lrrc71 Ift81 Cmtm2a Wfdc13 Ikzf2 Rmdn3 Xrcc3 Dda1 Ophn1 Slc41a2 Tfpi2 Oc90 Chd7 Neurl3 Klf3 Emc1 Als2
Snap29 Sel1l3 Rgs3 Yy2 Aplp2 Mpp2 Ube4b Osgin2 Xkr4 Zc3h12b Pym1 Pole St3gal6 Pomt2 Mmp11 Marcks Rabgap1l Tcf23 Mis18bp1 Setd2 Dync1i2 Ccdc47 Spmip7 Cdkal1 Med13
Ggct Ddr1 Flnc Tmem135 Aldh1l2 P2ry6 Smim17 Mettl15 Asns Cpxm1 Hpca Zcchc8 Fam171b Prrx2 Uqcc4 Idh2 Grpel1 Fgg Tmem259 Rhot1 Pitpnc1 Slc25a17 Brdt Abraxas1 Chrd
Nup35 Mtfr1l Ankef1 Tekt1 Mterf4 Tnpo3 Smg9 Ogfod2 Wdr45b Ccnyl1 Tmed3 Ctdnep1 Atg16l2 Rxylt1 Oprk1 Rbmx Ighmbp2 Ascl4 Wdr12 Tbl3 Aar2 Ido1 Tns4 Serpine3 Slc4a4
Ubxn6 Kiaa0895 Kdm5c Islr2 Cep350 Aig1 Cpsf1 Bcl2l1 Prdm11 Bfar Notch4 Mas1 Mcoln1 Sirt7 Napg Zfp248 Safb2 Ric3 St6galnac4 Nop14 Hgfac Gmip Gtf2a1l Epo Acat1
Acsl1 Tspo2 Itgb3bp Sgo1 Mrpl46 Grip2 Smurf2 Ahdc1 Skp2 Dhx9 Rc3h1 Ehd2 Arl6 Clu Fat1 Polr2m Rhbdf2 Top2b Xpo6 Tmem74 Zfp358 Ptprr Atp5po Clps Vgll2
Slc43a2 Poglut2 Rpl15 Marchf2 Ropn1 Blcap Cytip Gfm2 Ppil1 St6galnac6 Zmym5 Entpd1 Mtnr1a Sntg2 Trim28 Gm136 Kdm2b Spata20 Atp2c2 Stard4 Rara Syt2 Ncor2 Gapdh Tmem51
Zbtb6 Cpeb4 Wdr86 Slc18b1 Med8 Samd15 Epb41l1 Unc5a Cdc42se1 Aff2 Lmx1a Gpr143 Ankrd17 Gnb2 Grm8 Trim65 Eif2ak1 Pgbd5 Slc25a11 Kif6 Itga1 Fcgr3 Ipo8 Map3k12 Scn1b
Grb10 Trpm1 Dapk2 Cox6c Psd4 Commd6 Haus5 Moxd2 Sppl2b Sox12 Tgfbrap1 Col1a2 Ercc2 Ptpn21 Trmt44 Sra1 Mtbp Odad1 Dcps Cdc26 Stard13 Inca1 Ppa2 Espn Hip1
Sec61a2 Fbxo9 Itgb1 Meis3 Gm42669 Enpp4 Npl Erlin2 Pax8 Tdrd1 Cep250 Fastkd3 Lif Sgsm1 Ltbp2 Lima1 Rd3 Cox4i2 Pop7 Sfr1 Msto1 Amn1 Camta1 Alcam Mau2
Nfx1 Trpc6 Gfra2 Apex2 Ahctf1 Ebi3 Hsd17b4 Kit Rbms3 Pomgnt1 Dnajc28 Adap1 5730522E02Rik Trf Tmem91 Adamtsl2 Pcna Nsun7 Pnma8a Srd5a3 Tafa5 Rps6kc1 Rpl37a Tgfa Enpp1
Grk4 Rnf38 Hormad1 Atp8b2 Dand5 Slc6a17 Timm17a Kcnn2 Rassf8 Atosa Armh4 Antxrl Tead2 Akap17b Synpo Dhx58 Crhr2 Efcab3 Kctd9 Spsb4 Susd2 Bcl6 Gm20683 Itgbl1 Tmem215
Usp12 Pik3ca Gm9958 Ces2g Pbx3 Tfb1m Rnf167 Ccl2 Kctd18 Plekha8 Suv39h1 Mapk15 Cyfip2 Rimklb Six4 Cpxm2 Vhl Tmem171 Emilin2 Steap1 Fam131a Plek2 Camk1 Chrna4 Trim46
Ip6k2 Pdxp Zic4 Mknk2 Cdc14b Pik3r4 Pbx1 Gldc Hcls1 Gm973 Daxx Wdr93 Cracr2a Carmil1 Ntn3 Zbtb26 Cntrob Col9a3 Ihh Tgfbi Cdnf Cox19 Mcm3 Cyb561d1 Trim26
Mtap Trappc3 Sema4d Stard5 Me3 Gprasp1 Elmo2 Poli Eif3j2 Tenm4 H2ac25 Serpina1e Spg7 Ube2j2 Eif4g2 Mars1 Dnal1 Trpm2 Nsa2 Macrod2 Spdl1 Tmem127 Cops7b Tmem232 Use1
Iba57 Xrcc5 Pgk1 Jakmip1 Capstert Unkl Ddx17 Edc4 Fanca Dcaf5 Adamts17 Ptprn Acad11 Bod1 Ptp4a1 Golga3 Acbd4 Sik3 Bcl2l13 Stmnd1 Cldn9 Lrrk1 Tpm1 Ncapd2 Galnt11
Pik3r3 Rad51ap2 Cenpu Plaat3 D130043K22Rik Serpinb5 Cnr1 Tfg Lnx2 Mrpl32 Abcg2 Slc4a8 Tbx6 Ttll11 Rdh8 Trim39 Mcc Eif1a Eef1akmt2 Mettl24 Upb1 Sdccag8 Amotl2 Osbpl1a U2af2
Egfem1 Fezf2 Ccser2 Nol9 Dimt1 Thsd4 Gm20441 Sergef Arpc3 Rbms1 Irf9 Zfp758 Faxc Cd2 Cby1 Cln3 Asah1 Slpi Mfn2 Wnt5a Spata32 Bcl3 Igll1 Lmln Tube1
Dlx1 Zic1 Slco2b1 Ranbp3l Dnai2 Kctd19 Lhx3 Map4k2 Sox5 Nppc Fscn3 Supt3 Slc35c1 Ube2d2a Cdiptos Fam53b Zfp385b Esrrb Hnrnpm Gm21974 Creb3 Nr1h3 Lmtk3 Adar Apeh
Exosc10 Myo7a Mtrex H3c1 Lamtor3 Zfp566 Atxn7l3 Tm2d2 Pcdh19 Wdr7 Zfp536 Cnbp Ca13 Slc5a1 Rasef Etf1 Dysf Nectin3 Phf1 Pcnx3 Tas1r1 Actg1 Slc35a5 Sh2b3 Vezt
Rgs8 Srm Sfmbt2 Commd1 Gnat1 Kif1c Actr6 Vps28 Sh3gl2 Ptges3l Mmp24 Tnfrsf18 Dpm1 Mical1 Ntng1 Blmh Dph5 Mzb1 Rcn1 Capn12 Adgra2 Cep152 Hhat Pacrgl Zfp850
Llgl2 Gabrg3 Zcrb1 Coasy Rcc1l Hddc3 Ckmt1 Zbtb2 Igfbpl1 Tcf20 Cacnb3 Cep55 Fam168b Sirt2 Stoml2 Kctd10 Zfp788 Lmbrd1 Fndc11 Nckap5l Prr15l Mab21l3 Mpzl1 Fxr2 Stard3nl
Pip5k1c Pofut1 Palld Tsks Wnt16 Ocrl Chrm3 Cstad Palb2 Aldh2 Sumo2 Rplp2 Cgas Slc44a4 Tnip2 Rpf2 Nemp2 Cpq Pycr3 Edc3 Gm10645 Ctbs Tnfrsf25 Lpar3 Serpinb6c
Slc39a13 Cemip2 Slco4a1 Ube2e3 Dhps Atp6v1d Thoc7 Polr2e Hoxd3 Chfr Ascc2 Fgfr3 Mrpl33 Gas2 Cmtm1 Apip Far2 Mgat4d Immp1l Sema3b Prkn Rab12 Ttc29 Akirin1 Evi5l
Ercc6l2 Hmbox1 Scml2 Deup1 Crlf1 Irak4 Zfp383 Tbc1d32 Bag5 Rlbp1 Morn2 E130114P18Rik Tmem184c Dph6 Cacnb2 Slc6a20a Slc45a1 Nt5c3 4930447C04Rik Ankrd39 Cog6 Rasd2 Uba1 Dxo Scamp3
Abhd10 Synj2 Nudcd3 Slc22a15 Pask Mbnl1 Entpd6 Pdk1 Elf1 Fchsd1 Tmcc1 Tubd1 Map4k1 Gatad2a Wdr70 Gabrg1 Pfn4 Slc13a3 Lrp8 Amdhd2 Stimate Tmem70 Dpy19l3 Foxa1 Zfp426
Pom121l2 Sh2d3c Dpyd Reln Dppa5a Prss50 Fam114a2 Slc27a1 Cox4i1 Ddx51 Slc22a16 Cs Styk1 Mpc2 Nrg4 Pcdh1 Gcnt1 Zfp532 Sptan1 Zfp523 Aass Spata13 Xrcc4 Adgrl4 Lats2
Zzef1 Rgl1 Erbb4 Afp Gbf1 Zbed6 Wipf1 Zdhhc21 Zcchc4 Mthfsd Steap3 Igf2 Crybg1 Chmp4c Gm2a Arhgap8 Arhgap36 H2az2 Srp14 Abca3 Nckipsd Lzts2 Arhgap44 Kat2a Riox2
Bbs10 Rxrb Dna2 Fxyd3 Ppp1r12a Gse1 Ralgps2 Optc Irak1 Tnpo1 Asap1 Chrdl2 Limk2 Csnk1g1 Lypla1 Scrt1 D7Ertd443e Adam8 Tm4sf5 Bicdl1 Ces2h Phf14 Actn3 Tmx1 Zfp871
Relb Acot9 Rpl10l Myl7 Psmd13 Zfp595 Aacs Ablim3 Cbx5 Hcn4 Gm29427 Gckr Sfxn5 Glrb Acsbg1 Grid2 Rb1cc1 Or1ab2 Ccdc86 Decr1 Padi4 Mtf2 Rmdn1 Inpp5k Ap1m1
Cacna1h Gm28042 Mrgprf Plec Tsc22d4 Anapc16 Ormdl2 Zfp449 Efcab8 Mmp9 Fbxo43 Kmt2b Hsp90aa1 Slc35a4 Cstf3 Vcan Xntrpc Knstrn Acbd6 Mrps17 4930524J08Rik Adamts2 Naxd Aldh3a2 Rpl28
Rab3gap2 Lbr Dlg2 Krt23 Pdia5 Septin9 Drd1 Amfr Cdk18 Fli1 4930579F01Rik Znrf3 Tmem79 Plxdc1 Smu1 Prex1 Zfpm1 Rapgef1 Catsperg2 Prss40 Scpep1 Ecscr Grin2c Tomm20l Trim36
Oasl2 Ap4m1 Pick1 Pafah2 Pign Myl9 Tor3a Zap70 Cdca5 Tzmp1 Ctps1 Fyco1 Slc19a2 Tbx19 Arl14ep Memo1 Nppb Atp5mj Rad23a Kansl1 Msgn1 Psme1 Foxred2 Htra2 Rnf10
Arfrp1 Adamts16 Ints3 Mfsd2b Taf8 Hnrnpl Nmrk1 Prkar2b Lrrc51 Dzip1l Tulp1 Zswim2 Pdss1 Sec61a1 Padi2 Prickle2 Ginm1 Camk2a Tars2 Maip1 9130008F23Rik Krr1 Kiz Mrap2 Pex16
Pnpla1 Fbxo33 Celf6 Ivd Lamtor5 Pcdha4b Disp1 Hspg2 Irag1 Klhl13 Mybphl Mlh1 Thrap3 Krtap14 Fastkd1 Sqor Ccl4 Prkcb Sox9 Nusap1 Nfkbiz Pabpc2 Tsnaxip1 Aqr Abhd3
Ipo4 Mtres1 Lyrm2 Vsig10 Zfp213 Ch25h Dclre1b Tmem219 Mta3 Zfp282 Dennd4b Trem2 Myof Kpna7 Ubap2l Ntan1 Cops4 Zfp384 Cnpy4 Arfgef2 Tmem44 Eif2d Slc9a8 Mrpl44 Mrrf
Ccdc157 Echdc2 Gm3625 Afdn Arid3c Trim14 Clint1 Shoc2 Igfbp3 Timm44 Atrn Rufy4 Ercc3 Slc33a1 Sigmar1 Card10 Spata2 Rragd Apba3 Cdc42ep4 Flot2 Dab2 Lama3 Zfp618 Clvs2
Wdr25 Kirrel2 Tbc1d15 Cmtm2b St6galnac2 Nbea Synj2bp Atp5mc3 Frmpd1 Gm49486 Eipr1 Tbpl2 Tln1 Fndc3c1 Cep128 Tmem247 Slc27a6 Ash2l Chi3l1 Ribc1 Smtnl1 Zfp706 Golm1 Slc43a3 Sytl3
Ccnt1 Cntn5 Stom Ca7 H2-T23 Erich4 Msh2 Timp4 Ak1 Dtnb Ttn Snrk Clip2 Fam228a Kcnj11 Elobl Ccnq Dnajc19 Steap4 Parp9 Clcnka Tiparp Slc35d1 Psmb2 Slc16a6
H2bc1 Nudt9 Patl2 Lpcat4 Tmem60 Rasgrf1 Ncf2 Eid1 Samd11 Hlx Olfml3 Calm1 Ntrk3 Csdc2 Hps3 Terb2 Acaa1a Apbb3 Pde7b Cnn3 Adamts1 Golga1 Rpain Slc1a1 Mrtfa
Mocs1 H2-Ob Neu2 H2-Ab1 Bltp1 Vav2 Pcdh17 Cys1 Hbs1l Mesd Peli1 Ndufs3 Prss23 Zfp57 Mpped1 Emc4 Mtnap1 Ralgapa2 Prss32 Mrpl9 Atp9a Proser1 Map3k15 Dram1 Ebpl
Nox4 Stard10 Spns1 Gtf2h2 Hmgcll1 Ptpn4 Cox18 Psd3 Rassf3 Map4k4 Il18r1 Vipr1 Psmd9 Ogg1 Khdrbs2 Zfp280c Cbln3 Vwa3b Card9 Zfp617 Mapk1ip1 Kras Pde4dip Fam110b Cetn4
Cmbl Ccdc59 Rpl11 Ccer1 Unc5d Dennd6b Mtarc2 Mgrn1 Slk Mapre2 Mlxipl Lrwd1 Hdhd5 Rbbp5 Zbtb8os Chmp5 Trpm3 Rad54b Tgtp1 Cadps2 Rnf111 Hexd Ndufs5 Mrps21 Zfp7
Acyp1 Sobp Ssh2 Zscan21 Zfp579 Pank2 Oas1c Clec3a Tkt Arrdc4 Tekt2 Zfp558 Med25 Ankhd1 Ano1 Cngb1 Rfk Mri1 Accs Pum2 Tomm40 Enoph1 Eme2 Chmp4b Ergic3
Fance Tamm41 Atp6ap1 Agbl5 Sned1 Tle3 Pxn Cdc27 Pcmtd1 Ccdc43 Brinp1 Polr1e Cep44 Gtf2h3 Cyp2s1 Mroh3 Cers1 Ankrd29 Rps27a Ddx27 Pkhd1l1 Sftpc Cfap57 Ldlrap1 BC048507
Nup43 Rhod Map3k1 Gpr165 Cops5 Rfc4 Fech Lrriq1 Scarb1 Wdr4 Coq8a Trp53tg5 Atad5 Gabra1 Zfp787 Vav1 Gnptab Lbp Foxf1 Mphosph10 Npas4 Lat2 Wdr1 Mlx Spats2l
Opa1 Pcbp2 Zbtb49 Cc2d1b Jade2 Zfand5 Ccnk Rab4b Pcbp4 Pou2f1 Resp18 Zgrf1 Vsx2 Zfp942 Sdf2 Cpm Xrcc2 Selenof Gls Cbr1b Rnf17 Cpne1 Tac1 Mroh5 Mrps35
Ppt1 Smagp Spo11 Tnrc18 Stx18 Arid1b Gm2897 Galr2 Slc13a5 Rnd3 Wdr13 Vmn1r4 Metrn Smad5 Trim45 Dll1 Tagln Cenpx Tubb1 Mzt2 Hs3st4 Ccdc83 Mall Slc2a6 Chuk
Slc2a9 Rgs22 Zfp683 Ift27 Ccdc30 Chd5 Cdk11b Syt3 Zfp605 Rad1 Enkur Cyp4f39 Grina Dusp12 Gja4 Rmnd5b Spag4 Lcp1 Slfn8 Cyp24a1 Tal2 Nt5el Popdc1 Srcap Bzw1
Cyfip1 Etfrf1 Gm20721 Pea15a Trrap Pomt1 Zfp2 Alkbh3 Ctso Tmem42 Mdfi Tmem131 Gemin2 Jtb Styx En1 Pik3ip1 Ccnd1 Pheta2 Pak3 Kdg4 Polr3gl Tcl1 Zfp322a Msi1
Wfdc8 Srrt Gast Eva1c Klhl10 Hltf Zfp36l1 Ptx3 Arih1 Rab25 Fam167a Sepsecs Ctns Prodh2 Zfp111 Brcc3 Aamp Adamts13 Map3k7 Uxs1 Rbm19 Gm9945 Prpf40a Idua L3mbtl2
Cmss1 Atic Dennd3 Slc6a13 Nfya Aqp9 Klk5 BC048679 Atf3 Prpf38a Arhgap23 Kbtbd8 Hsd17b8 Fam76b Rbm11 Adamts19 Dnajc6 Cep57l1 Zfp974 Atp6v0a1 Abhd12b Dipk2a Phf24 Serac1 Gas7
Rab23 Gabrb3 Grin2a Ticam2 Gpr160 Tmem167b Lratd1 Bbs7 Gm20422 Akr1cl Atp2a1 Jade1 Stpg4 Atcay Wdr41 Fahd2a Acat2 Ampd3 Mtrf1l Tenm3 M1ap S100a11 Mmp17 Rheb Ddx46
Recql5 Rcn3 Nod1 Acp4 Msln Slc44a3 Dpcd Cfap206 Reps2 Wnt2b Tada3 Ackr4 Trdj1 Mpdz Olfm3 Dazap1 Dkk3 Arhgef39 Rusc1 Sgk3 Srgap3 Fbxo39 Gys1 Slc12a5 Kif3a
Nfu1 Cat Ppie Smox Pwwp3b Skor1 Slc12a2 Zfp866 Mlh3 Prrg2 Tex2 Litafd Hoxa9 Fscn1 Klhl20 Phactr2 Zmym1 Phf6 Mucl3 Lamtor1 Tpd52l2 Coro1c Lrfn1 Fpgt Glis2
Sla2 Cfap61 Rimkla Ccdc120 Pax9 Etv4 Zscan10 Ano4 Zfp704 Adarb1 Slc1a5 Kcnd1 Apbb1ip Cabp2 Lrrk2 Wdr62 Tpm3 Cdc123 Spag16 Madd Auh Cip2a Tsen15 Pcbp3 Tmem145
Ppfia1 Plekhh3 Tpd52l1 Gm21863 Arsg Arhgap12 Rwdd2b Agr2 Gtf2a2 Nmral1 Arhgef1 Trub2 1500011B03Rik Ttc7 Papolb Nat10 Cfap97d1 Tsn Trappc2l Lhpp Kctd15 Zbtb18 Zfand2b Tifa Bbs12
Bhlhe40 Fgd2 Oxsr1 Nudt12 Naa11 Spag1 Ano9 Nme7 Gins2 Gm10941 Slc52a3 Pla2r1 Tpx2 Zfp943 Ttyh3 B3gnt7 Gngt2 Creb1 Adgb Nsl1 Mgat1 Ube3d Stam2 Slc38a11 Galns
Plxnd1 Actr10 Zfp516 Capza2 Cnksr1 Pitpnm1 Hsph1 Gpc5 Casp7 Syn3 Spata18 Tmem141 Kbtbd4 Kctd3 Spesp1 Lrrc49 Ilkap Uba5 Stk32a Mocs3 Pkn3 Csrnp3 Ccdc136 Rabepk Flrt3
Trim23 Poln Tecpr1 Lancl1 Gstm7 Nxph3 Galt Tubgcp6 Vpreb1a Gng7 Palm3 Cant1 Lrrc24 Stk11ip Adam15 Cgn Zc3h18 Npsr1 Gsk3b Cc2d1a Auts2 Zfp143 Clec16a Smtnl2 Ccn5
Ttll10 Scap Pigo Ric8b Ebf4 Afg2a Galp Cep120 Yif1a Helq Adprm Sppl2a Pfdn4 Emc6 Otop2 Tbx20 Adamts7 Fer1l4 Eef1g Sap30bp Prkd3 Agbl4 Rex1bd Serf1 Pcolce
Tex11 Cilk1 Ppp1r12b Upk1b Fstl5 Adra1d Or4b1b Zfp800 Msn Obsl1 Mknk1 Spata3 Grb7 Dhodh Dmkn Ston2 Cldn12 Abhd15 Lrrc32 Bhlhe41 Igf2bp2 Rassf5 Icmt Dgka Vldlr
Atp8a1 Zfp563 Enho Satb2 Ppp2r5a Trpm8 Stard9 Fhod1 Tamalin Thpo Pate2 Dot1l Agk Ooep Gabra2 Nr2c2ap Rabgef1 Marveld1 Mad2l2 Denr Cyp2j13 Dbr1 Prkg2 Eif2b1 Lrp3
Pkn1 Prss48 Nim1k Zp2 Ntaq1 Gnpnat1 Erbb3 Ik Prrt4 Tmem229a Rpl26 Prkaca Arid2 Hacd4 Trh Nlrc5 G2e3 Pigt Pcsk7 Plag1 Hoxa4 Pdzrn3 Rnf26rt Slc37a3 Nme4
Ppme1 Ei24 Atp2a2 Ralbp1 Hivep2 Lfng Nfatc2 Nsmaf Thbs4 Cpne7 Rps19 Large2 Hcfc1 Niban2 Gml2 Slc25a43 Atp8a2 Socs7 Cbx7 Bora Rgs19 Mgp Pyurf Cabcoco1 Plagl1
Fcsk Map3k6 Nras Wapl Map7 Gabre Snrpb2 Taf6 Tcte2 Mrpl13 Rint1 Wars1 Dagla Hdac5 Ccne2 Tmem106b Btf3l4 Hjurp Ufm1 Patl1 Hddc2 Prrg4 Spatc1l Tanc1 Slc12a4
Avpr1b Pls3 Kcnj12 Gm1123 Tvp23b Hip1r Zranb3 Scnn1b Mrps14 Zdhhc9 H4c1 Ddx4 Cstf2 Nsun5 Snx24 Fiz1 Nbeal1 Vps13b Syngap1 Plekhd1 Asnsd1 Prf1 Rnd2 Pip4p1 Zup1
Adam3 Nxph1 Ccdc62 Tmem269 Stap2 Fam228b Tmem140 Lrp2bp Polk Hgsnat Tiam1 Hs2st1 Nek4 Nat8f1 Ddost Ripor2 Ghr Prmt3 Tpra1 Timm8a1 Oard1 Eps15 Slc66a2 Pogk Spsb3
Ggact Rsrc2 Trnau1ap Adck2 Nprl3 Cyp4x1 Snrnp40 Eral1 Ap5z1 Aldh1l1 Hormad2 Parvb Atp12a Irx1 Myo1h Efr3a Pxk Cldn24 Timeless Lrrc17 Spmap2 Fstl3 Cyp1b1 Ankrd13a Zfp592
Slc16a8 Satb1 Aarsd1 Zfp3 Rbp7 Hfe Tmem183a Tmem132c Ppil4 Map3k3 Zfp148 Mybl2 Agbl2 Sdcbp2 Pou2af1 Tinagl1 Pdk2 Cnot8 Etl4 Svbp Prpsap2 Rpl39 Mier3 Klf17 Nrn1l
Eif3k Cyp4b1 Lgalsl Cyb5rl Foxc2 Phxr2 Pmvk Zw10 Kremen2 Mtmr7 Zfp207 Nrtn Kdelr3 Aasdh Cwc22 Cog4 Fam222b Angptl4 Gm29394 Myg1 Rbbp4 Usf1 Pacsin1 Ints12 Trim13
Ppp1r14a Klf5 Pou6f1 Cap1 Arv1 Sema3g Lrrc37a Itgb5 Upk3bl Aimp1 Pde4d Cpne5 Clcn1 Cibar1 Tcaf1 Gga2 Bnipl Lgi4 Bag2 Acadl Gpalpp1 Frmd4b Cit Pgd Ankrd24
Arhgap27 Vps45 Gata3 Camkk2 Asph Fam181a Astn1 Zfp619 Gstm5 N4bp1 Sncg Sh3d19 Ogfod3 Ggps1 Ints1 Fam227b Prom2 Ildr1 Scd3 Morc2b Myo3a Uap1l1 Enah Il1r1 Dlg4
Lins1 Pla2g5 Mrpl38 Ptprs Fsd1 Brms1 Rpl3l Neurod1 Cryzl2 Snupn Usp40 Rnf138 Dmc1 Rwdd3 Rita1 Prkrip1 Pycr2 Fbf1 Pcdh18 Msrb2 Cpn2 Ndufab1 Cyrib Telo2 Bckdha
Furin Cr2 Echdc1 Zfp944 Cftr C3 Hacd1 Ltf Krt87 Fcho1 Pou4f1 Zfp236 Tbk1 Fam234b Kmt5a Grk2 Nrip3 Armc6 Znrf2 Trim66 St8sia4 Prpf40b Sae1 Osbpl9 Rap1gds1
Dtymk Prpf6 Camkk1 Trabd2b Fra10ac1 Oxr1 Atf1 Dnajc27 Mfap5 Syt1 Cfap70 Dnm2 Plgrkt Card19 Lysmd3 Atg14 Mrpl35 Zfp628 Homer3 Mrpl15 Cacng3 Tgm2 Hdgf Arrdc3 Tshr
Psmd2 Fbxw2 Nuak2 Zfp174 Scrn3 Ccz1 Nobox Plaat1 Tssk3 Asprv1 Anxa4 Nav1 Ccdc175
